Pathway: epinephrine biosynthetic pathway
Species: Rattus norvegicus
Database: Rat Genome Database Pathway Ontology annotations
Description: Those metabolic reactions involved in the biosynthesis of epinephrine. Epinephrine is primarily synthesized in adrenal chromaffin cells in response to specific stresses that activate the sympatho-adreno-medullary system.
Identifier: PW:0000803
Parent terms: is a epinephrine metabolic pathway; is a catecholamine biosynthetic pathway
Evidence codes: IDA direct assay; ISO sequence orthology

Genes annotated directly (6):
- Dbh (dopamine beta-hydroxylase): ISO PMID:19342614
- Ddc (dopa decarboxylase): ISO PMID:19342614
- Pnmt (phenylethanolamine-N-methyltransferase): IDA PMID:7914070; ISO PMID:19342614
- Qdpr (quinoid dihydropteridine reductase): ISO PMID:19342614
- Slc18a2 (solute carrier family 18 member A2): IDA PMID:19903816
- Th (tyrosine hydroxylase): ISO PMID:19342614
